# BIOCARTA_FOSB_PATHWAY

Organism: Mus musculus
Source: MSigDB 2026.2.Mm, BioCarta pathways

FOSB gene expression and drug abuse

Members (5):
Cdk5, Fosb, Gria2, Jund, Ppp1r1b
